# PDHX (pyruvate dehydrogenase complex component X)

Organism: Homo sapiens
Source: TFLink, small-scale evidence

Targets (3):
- MAP4K2 (mitogen-activated protein kinase kinase kinase kinase 2): inferred by curator [TRRUST]; PMID 8866550, 29087512
- INS (insulin): chromatin immunoprecipitation assay, inferred by curator [ReMap, TRRUST]; PMID 29126285, 7568086, 10585868, 20886630, 10426567, 29087512 and 1 more
- GCK (glucokinase): inferred by curator [TRRUST]; PMID 8866550, 29087512
